SB 203580 TTD 00010833
Homo sapiens, Enrichr library DSigDB

Set type: genes related to a drug: targets, kinase assay hits, perturbation signatures and literature links
Resource: http://tanlab.ucdenver.edu/DSigDB/DSigDBv1.0/

Genes (34):
TNF, CHEK1, TDP1, MAPK11, CYP2D6, MAPK1, PRKCA, SLK, PTGS2, LCK, SGK1, IL1R1, CYP3A4, CYP2C19, CYP1A2, RAF1, RIPK2, MAPK8, MAPK10, RPS6KB1, AKT1, YES1, HSD17B10, ROCK1, MAPK14,
MAPKAPK2, AKT2, GSK3B, SRC, CYP2C9, ALOX5, MAPK12, AKT3, MAPK9
